# DNA catabolic process (GO:0006308)

Organism: Caenorhabditis elegans
Source: WormEnrichr library Coexpression Predicted GO Biological Process 2018
Set type: genes predicted for the term from their co-expression with genes already linked to it

Genes (77):
- snpc-1.2 (SNAPc (Small Nuclear RNA Activating Complex) homolog)
- taf-6.1 (TAF (TBP-associated transcription factor) family;TAF6 C-terminal HEAT repeat domain-containing protein;Transcription initiation factor TFIID subunit 6)
- ztf-8 (C2H2-type domain-containing protein)
- snpc-1.1 (snRNA-activating protein complex subunit 1)
- gro-1 (C2H2-type domain-containing protein)
- pash-1 (DRBM domain-containing protein)
- polh-1 (DNA polymerase eta)
- fem-3 (Sex-determination protein fem-3)
- ipla-3 (Phospholipase A(2);phospholipase A2)
- mut-7 (Exonuclease mut-7)
- fan-1 (Fanconi-associated nuclease;Fanconi-associated nuclease 1 homolog)
- cep-1 (Transcription factor cep-1)
- ints-2 (INTegrator complex Subunit homolog)
- smg-8 (Nonsense-mediated mRNA decay factor SMG8)
- hira-1 (Protein HIRA;Protein HIRA-like C-terminal domain-containing protein)
- dscc-1 (Sister chromatid cohesion protein DCC1)
- gld-3 (Defective in germ line development protein 3)
- npp-10 (Nuclear pore complex protein Nup98)
- shq-1 (Protein SHQ1 homolog)
- swah-1 (ANK_REP_REGION domain-containing protein)
- mcm-10 (Protein MCM10 homolog)
- polq-1 (DNA polymerase theta)
- mre-11 (Double-strand break repair protein mre-11)
- hcp-4 (HoloCentric chromosome binding Protein)
- rde-4 (DRBM domain-containing protein)
- rod-1 (Kinetochore-associated protein rod-1)
- R05D3.8 (Putative RNA-binding protein R05D3.8)
- rtel-1 (Regulator of telomere elongation helicase 1 homolog)
- atx-3 (Ataxin-3 homolog)
- exo-1 (Exonuclease 1)
- orc-1 (Origin recognition complex subunit 1)
- plk-1 (Serine/threonine-protein kinase plk-1)
- pgap-1 (GPI inositol-deacylase)
- nrde-1 (Dynein regulatory complex subunit 7;SWIM-type domain-containing protein)
- msh-2 (DNA mismatch repair proteins mutS family domain-containing protein)
- him-6 (RecQ-like DNA helicase blm-1)
- glp-1 (glp-1/Notch intracellular domain)
- dog-1 (Helicase ATP-binding domain-containing protein)
- F52C6.3 (Ubiquitin-like domain-containing protein)
- apc-1 (Anaphase-promoting complex subunit 1)
- rad-50 (DNA repair protein rad-50;Zinc-hook domain-containing protein)
- ddb-1 (DNA damage-binding protein 1)
- such-1 (Suppressor of spindle checkpoint defect 1)
- top-3A (DNA topoisomerase 3)
- smc-4 (Structural maintenance of chromosomes protein 4)
- ari-1.4 (Ariadne domain-containing protein;RBR-type E3 ubiquitin transferase)
- pole-1 (DNA polymerase epsilon catalytic subunit)
- gly-14 (Alpha-1,3-mannosyl-glycoprotein 2-beta-N-acetylglucosaminyltransferase)
- coh-3 (Rad21/Rec8-like protein C-terminal eukaryotic domain-containing protein)
- eri-3 (Reverse transcriptase domain-containing protein)
- dna-2 (DNA replication ATP-dependent helicase/nuclease DNA2)
- mes-1 (Protein mes-1)
- sin-3 (Paired amphipathic helix protein sin-3)
- meg-2 (Protein meg-2)
- mat-3 (Cell division cycle protein 23 homolog)
- scc-1 (Sister chromatid cohesion protein 1)
- gon-4 (GON-4-like protein)
- isw-1 (Chromatin-remodeling complex ATPase chain isw-1)
- inx-22 (Innexin)
- C16A11.2 (CCDC93 N-terminal domain-containing protein;DUF4200 domain-containing protein)
- mes-4 (Histone-lysine N-methyltransferase mes-4)
- aap-1 (SH2 domain-containing protein)
- msh-6 (DNA mismatch repair protein)
- met-2 (Histone-lysine N-methyltransferase met-2)
- tim-1 (Protein timeless homolog)
- smgl-2 (ATP-dependent RNA helicase DHX34)
- parn-1 (3'-5' exoribonuclease parn-1)
- nop-1 (Pseudocleavage protein nop-1)
- cku-70 (Ku domain-containing protein)
- him-1 (Structural maintenance of chromosomes protein 1)
- chl-1 (ATP-dependent DNA helicase chl-1)
- coh-4 (Rad21/Rec8-like protein C-terminal eukaryotic domain-containing protein)
- Y49F6B.9 (RBR-type E3 ubiquitin transferase)
- npp-21 (TPR_MLP1_2 domain-containing protein)
- com-1 (DNA endonuclease activator Ctp1 C-terminal domain-containing protein)
- slx-1 (Structure-specific endonuclease subunit SLX1 homolog)
- htp-3 (HORMA domain-containing protein)
